Organism: Homo sapiens
Source: Enrichr library DisGeNET
Set type: genes associated with a disease
Resource: https://www.disgenet.org

Genes (137):
- CCNH (cyclin H)
- MBL2 (mannose binding lectin 2)
- RET (ret proto-oncogene)
- STAT5B (signal transducer and activator of transcription 5B)
- TYRP1 (tyrosinase related protein 1)
- STK11 (serine/threonine kinase 11)
- ADAM17 (ADAM metallopeptidase domain 17)
- IL19 (interleukin 19)
- ATF3 (activating transcription factor 3)
- BRCA1 (BRCA1 DNA repair associated)
- GAA (alpha glucosidase)
- DEFA1A3 (defensin alpha 1 and alpha 3, variable copy number locus)
- GPX1 (glutathione peroxidase 1)
- NOD2 (nucleotide binding oligomerization domain containing 2)
- MAPK8 (mitogen-activated protein kinase 8)
- TLR4 (toll like receptor 4)
- VEGFA (vascular endothelial growth factor A)
- TPMT (thiopurine S-methyltransferase)
- HT (Hashimoto thyroiditis)
- TLR2 (toll like receptor 2)
- TNS1 (tensin 1)
- TEP1 (telomerase associated protein 1)
- ROS1 (ROS proto-oncogene 1, receptor tyrosine kinase)
- SDHB (succinate dehydrogenase complex iron sulfur subunit B)
- ERCC5 (ERCC excision repair 5, endonuclease)
- SLC11A1 (solute carrier family 11 member 1)
- PTEN (phosphatase and tensin homolog)
- FFAR2 (free fatty acid receptor 2)
- MUC4 (mucin 4, cell surface associated)
- ABCB6 (ATP binding cassette subfamily B member 6 (LAN blood group))
- ERCC2 (ERCC excision repair 2, TFIIH core complex helicase subunit)
- RIMS2 (regulating synaptic membrane exocytosis 2)
- TSC1 (TSC complex subunit 1)
- MUC5AC (mucin 5AC, oligomeric mucus/gel-forming)
- MUC5B (mucin 5B, oligomeric mucus/gel-forming)
- SERPINH1 (serpin family H member 1)
- MIR19A (microRNA 19a)
- IL17A (interleukin 17A)
- AKT1 (AKT serine/threonine kinase 1)
- TSC2 (TSC complex subunit 2)
- RASAL1 (RAS protein activator like 1)
- SDS (serine dehydratase)
- APP (amyloid beta precursor protein)
- SLURP1 (secreted LY6/PLAUR domain containing 1)
- CAV1 (caveolin 1)
- BMPR1A (bone morphogenetic protein receptor type 1A)
- TGM2 (transglutaminase 2)
- VWF (von Willebrand factor)
- HLA-DQA2 (major histocompatibility complex, class II, DQ alpha 2)
- SOD2 (superoxide dismutase 2)
- SQSTM1 (sequestosome 1)
- FSTL1 (follistatin like 1)
- CD86 (CD86 molecule)
- LBR (lamin B receptor)
- HLA-DQA1 (major histocompatibility complex, class II, DQ alpha 1)
- MIR29B1 (microRNA 29b-1)
- SMAD4 (SMAD family member 4)
- DCTN4 (dynactin subunit 4)
- FGFR2 (fibroblast growth factor receptor 2)
- MIR29B2 (microRNA 29b-2)
- NR1I2 (nuclear receptor subfamily 1 group I member 2)
- JAK2 (Janus kinase 2)
- OSR1 (odd-skipped related transcription factor 1)
- PIK3CA (phosphatidylinositol-4,5-bisphosphate 3-kinase catalytic subunit alpha)
- CFTR (CF transmembrane conductance regulator)
- MTOR (mechanistic target of rapamycin kinase)
- DMBT1 (deleted in malignant brain tumors 1)
- IL15RA (interleukin 15 receptor subunit alpha)
- PIK3CD (phosphatidylinositol-4,5-bisphosphate 3-kinase catalytic subunit delta)
- DDR1 (discoidin domain receptor tyrosine kinase 1)
- PTK2B (protein tyrosine kinase 2 beta)
- IL1B (interleukin 1 beta)
- NR3C1 (nuclear receptor subfamily 3 group C member 1)
- SIRPA (signal regulatory protein alpha)
- GTF2H1 (general transcription factor IIH subunit 1)
- CDK7 (cyclin dependent kinase 7)
- NUP62 (nucleoporin 62)
- MIR1290 (microRNA 1290)
- MIR21 (microRNA 21)
- TP53 (tumor protein p53)
- KLLN (killin, p53 regulated DNA replication inhibitor)
- IFNG (interferon gamma)
- TNF (tumor necrosis factor)
- IL15 (interleukin 15)
- AR (androgen receptor)
- PTK2 (protein tyrosine kinase 2)
- GJA1 (gap junction protein alpha 1)
- KCNN4 (potassium calcium-activated channel subfamily N member 4)
- ATG16L1 (autophagy related 16 like 1)
- STAT5A (signal transducer and activator of transcription 5A)
- GTF2H2 (general transcription factor IIH subunit 2)
- IL23R (interleukin 23 receptor)
- PIK3CG (phosphatidylinositol-4,5-bisphosphate 3-kinase catalytic subunit gamma)
- CSHL1 (chorionic somatomammotropin hormone like 1)
- CCN2 (cellular communication network factor 2)
- FGF2 (fibroblast growth factor 2)
- IL17F (interleukin 17F)
- TJP1 (tight junction protein 1)
- DGCR2 (DiGeorge syndrome critical region gene 2)
- TNFSF15 (TNF superfamily member 15)
- EGFR (epidermal growth factor receptor)
- SLC12A3 (solute carrier family 12 member 3)
- SDHC (succinate dehydrogenase complex subunit C)
- KHDRBS1 (KH RNA binding domain containing, signal transduction associated 1)
- LCN2 (lipocalin 2)
- NELFE (negative elongation factor complex member E)
- HSP90B1 (heat shock protein 90 beta family member 1)
- GHSR (growth hormone secretagogue receptor)
- CD40 (CD40 molecule)
- ERCC3 (ERCC excision repair 3, TFIIH core complex helicase subunit)
- TGFB1 (transforming growth factor beta 1)
- PLP2 (proteolipid protein 2)
- RBPJ (recombination signal binding protein for immunoglobulin kappa J region)
- EGF (epidermal growth factor)
- IL23A (interleukin 23 subunit alpha)
- GTF2H3 (general transcription factor IIH subunit 3)
- TESC (tescalcin)
- NPC1 (NPC intracellular cholesterol transporter 1)
- GTF2H5 (general transcription factor IIH subunit 5)
- SLC39A8 (solute carrier family 39 member 8)
- KIF3A (kinesin family member 3A)
- SDHD (succinate dehydrogenase complex subunit D)
- SEC23B (SEC23 homolog B, COPII component)
- POMC (proopiomelanocortin)
- GTF2H4 (general transcription factor IIH subunit 4)
- PIK3CB (phosphatidylinositol-4,5-bisphosphate 3-kinase catalytic subunit beta)
- MAOA (monoamine oxidase A)
- BRCA2 (BRCA2 DNA repair associated)
- IBD5 (inflammatory bowel disease 5)
- NCF1 (neutrophil cytosolic factor 1)
- IL10 (interleukin 10)
- CEACAM6 (CEA cell adhesion molecule 6)
- ACAD8 (acyl-CoA dehydrogenase family member 8)
- AAAS (aladin WD repeat nucleoporin)
- LTA (lymphotoxin alpha)
- SARDH (sarcosine dehydrogenase)
- AAA1 (aortic aneurysm, familial abdominal 1)

Gene set: Hamartoma Syndrome, Multiple
